Organism: Homo sapiens
Source: Enrichr library ARCHS4 Tissues
Set type: genes most highly and specifically expressed in a cell line or tissue across uniformly processed public RNA-seq samples
Resource: http://amp.pharm.mssm.edu/archs4

Genes (2315):
A2M, AADAT, ABAT, ABCA2, ABCA3, ABCC8, ABCG2, ABCG4, ABLIM2, ABLIM3, ABTB2, ACAP3, ACHE, ACKR1, ACTL6B, ACTN2, ADAM11, ADAM22, ADAM23, ADAMTS10, ADAMTS12, ADAMTS13, ADAMTS15, ADAMTS17, ADAMTS18,
ADAMTS20, ADAMTS3, ADAMTS5, ADAMTS7, ADAMTS7P1, ADAMTS9, ADAMTSL1, ADAP1, ADARB2, ADCY1, ADCY2, ADCY5, ADCY6, ADCY8, ADCY9, ADCYAP1, ADCYAP1R1, ADD2, ADGRA1, ADGRA2, ADGRB1, ADGRB2, ADGRB3, ADGRF5, ADGRL1,
ADGRL2, ADGRL3, ADGRV1, ADORA1, ADRA1D, ADRA2A, AEBP1, AFAP1L2, AFF2, AGAP1, AGPAT4, AGRN, AGT, AGTR2, AHNAK2, AHSP, AIF1L, AIFM3, AJAP1, AKAP12, AKAP6, AKR1E2, ALAS2, ALDH1A2, ALDH4A1,
ALDOC, ALG1L11P, ALK, ALMS1P1, ALX3, ALX4, AMER1, AMER2, AMER3, AMH, AMIGO1, AMOT, AMOTL2, AMPH, ANAPC2, ANK1, ANK2, ANKFN1, ANKRD13B, ANKRD20A2P, ANKRD24, ANKRD30BL, ANKRD53, ANKRD6, ANKS1A,
ANO2, ANO3, ANO4, ANO5, ANO8, ANOS1, ANTXR1, APBA1, APBA2, APBB1, APCDD1, APLN, APLNR, APLP1, APOD, AQP1, AQP4, ARHGAP20, ARHGAP23, ARHGAP32, ARHGAP33, ARHGAP36, ARHGAP39, ARHGAP42, ARHGEF10L,
ARHGEF17, ARHGEF25, ARHGEF33, ARHGEF37, ARHGEF4, ARK2C, ARL5AP3, ARMC3, ARNT2, ARPP21, ARVCF, ASAP2, ASAP3, ASCL1, ASIC1, ASIC2, ASIC4, ASPHD1, ASPNAT, ASPRV1, ASTN1, ASXL3, ATAT1, ATCAY, ATN1,
ATOH8, ATP13A2, ATP13A4, ATP1A2, ATP1A3, ATP1B2, ATP2B2, ATP2B3, ATP5PBP5, ATP6V0CP3, ATP6V0E2, ATP6V1G2, ATP7B, ATP8A1, ATP8A2, ATP9A, ATRNL1, AUTS2, AXIN2, AZIN2, B3GALNT1, B3GALT2, B3GAT1, B3GAT2, B4GALNT1,
B4GALNT4, B4GAT1, BAALC, BAHCC1, BAIAP3, BARHL1, BARHL2, BBOX1, BCAN, BCAR1, BCAS1, BCHE, BCL6B, BEGAIN, BEND3P3, BEND5, BGN, BHLHA9, BHLHE22, BIRC7, BMP6, BMP7, BMPER, BNIP3P9, BOC,
BOK, BPIFB9P, BRD9P2, BRINP1, BRINP2, BRINP3, BRSK1, BRSK2, BSN, BTBD17, BTBD3, BTBD8, BTNL2, BUD13P1, C1QL1, C1QL4, C1QTNF3, C1QTNF4, C1QTNF5, C1QTNF8, C2CD4C, C4A, C4B, C7orf57, CA10,
CA11, CABP7, CACFD1, CACHD1, CACNA1B, CACNA1C, CACNA1E, CACNA1G, CACNA1H, CACNA1I, CACNA2D1, CACNA2D2, CACNA2D3, CACNB1, CACNG2, CACNG3, CACNG4, CACNG5, CACNG7, CADM2, CADM3, CADM4, CALB2, CALCA, CALCB,
CALN1, CALY, CAMK1G, CAMK2A, CAMK2N2, CAMKV, CAMSAP1, CAMSAP2, CAMSAP3, CAND2, CAPN9, CARMIL3, CARTPT, CASKIN1, CASKIN2, CASTOR3P, CATSPERT, CBARP, CBLN1, CBLN2, CBLN4, CBX3P4, CCDC136, CCDC140, CCDC166,
CCDC177, CCDC184, CCDC3, CCDC33, CCDC74B, CCDC78, CCDC85A, CCDC92B, CCER2, CCK, CCL27, CCM2L, CCNL2P1, CDC42BPB, CDC42EP4, CDCA4P1, CDH10, CDH11, CDH19, CDH2, CDH20, CDH22, CDH23, CDH24, CDH4,
CDH5, CDH8, CDK5R1, CDK5R2, CDKL2, CDKN1C, CDO1, CDR1, CEACAMP5, CECR2, CELF3, CELF5, CELF6, CELSR2, CELSR3, CEND1, CENPVL1, CENPVL3, CEP170B, CERS1, CES5A, CES5AP1, CFAP100, CFAP126, CFAP43,
CFAP46, CFAP47, CFAP61, CFAP77, CFAP91, CHADL, CHAT, CHD5, CHGA, CHL1, CHODL, CHRD, CHRM2, CHRNA3, CHRNA4, CHRNB2, CHRND, CHST1, CHST10, CHST3, CHST8, CHSY3, CIB2, CICP14, CICP22,
CICP3, CIT, CITED1, CKB, CKMT1A, CLCN4, CLDN5, CLEC18B, CLEC18C, CLEC2L, CLEC3B, CLIP2, CLIP3, CLSTN2, CLSTN3, CLTCL1, CLVS2, CMTM4, CMTM5, CNGA3, CNIH2, CNN2P8, CNR1, CNTF, CNTFR,
CNTN2, CNTN3, CNTN4, CNTN5, CNTN6, CNTNAP1, CNTNAP2, CNTNAP3P1, CNTNAP3P2, CNTNAP3P5, CNTNAP4, CNTNAP5, COL11A1, COL11A2, COL12A1, COL14A1, COL16A1, COL18A1, COL20A1, COL21A1, COL22A1, COL25A1, COL26A1, COL2A1, COL3A1,
COL4A2, COL4A5, COL4A6, COL7A1, COL9A2, COL9A3, COLGALT2, CORO2B, COX6CP13, CPE, CPLX1, CPLX2, CPNE4, CPNE6, CPSF1P1, CPXM2, CRABP1, CRACD, CRB2, CRHR1, CRISPLD1, CRMP1, CRTAC1, CSDC2, CSMD1,
CSMD2, CSMD3, CSPG4, CSPG4P10, CSPG4P11, CSPG4P5, CSPG5, CSRNP2, CSRNP3, CTAGE3P, CTIF, CTNNA2, CTNNA3, CTNND2, CTSF, CTTNBP2, CTXN1, CTXN2, CTXN3, CUEDC1, CUX2, CXCL12, CXXC4, CYP2G1P, CYP39A1,
CYP4F24P, CYP4F25P, CYP4F60P, CYP4X1, CYP7B1, DAAM2, DAB1, DAB2IP, DACH2, DACT1, DACT2, DAGLA, DBNDD1, DBX1, DBX2, DCAF12L2, DCC, DCHS1, DCHS2, DCLK1, DCLK2, DCLK3, DCX, DDR1, DGKB,
DGKI, DGKK, DHH, DIO3, DIP2C, DIPK1B, DIPK1C, DIRAS1, DIRAS2, DISP3, DIXDC1, DKK2, DKK3, DLG2, DLG4, DLG5, DLGAP1, DLGAP2, DLGAP3, DLL1, DLL3, DLL4, DMPK, DMRT3, DMRTC1B,
DMTN, DNAAF19, DNAH10, DNAH9, DNAI1, DNAI2, DNAJB2, DNAJC6, DNALI1, DNASE1L2, DNER, DNM1, DNM1P47, DNM1P51, DNM3, DOC2B, DOCK3, DOCK4, DOK5, DOK6, DPF1, DPF3, DPP10, DPYSL3, DPYSL4,
DPYSL5, DRC1, DRC11, DRD1, DRD2, DRD5, DRGX, DRP2, DSCAM, DSCAML1, DTHD1, DTNA, DTX1, DTX3, DTX4, DUSP15, DUSP26, DUSP8, DUSP8P1, DUSP8P2, DUSP9, DYNC1I1, DYNLL2, DZIP1, EBF1,
EBF2, EBF3, EBF4, ECEL1, EDIL3, EDN3, EDNRA, EDNRB, EEF1A2, EFHD1, EFNA2, EFNA3, EFNB2, EFNB3, EFR3B, EFS, EGFL6, EGFLAM, EGFR, EIF2AP4, ELAPOR2, ELAVL2, ELAVL3, ELAVL4, ELFN1,
ELFN2, ELMOD1, ELOA2, ELOA3DP, ELOA3P, ELOVL2, ELOVL4, EMILIN3, ENC1, ENHO, ENKUR, ENO1P2, ENO2, ENO4, ENOX1, ENPP2, ENTPD2, ENTREP1, ENTREP2, EPB41L1, EPB41L4B, EPB41L5, EPHA3, EPHA4, EPHA5,
EPHA6, EPHA7, EPHA8, EPHB1, EPHB3, EPYC, ERBB4, ERC2, ERCC2, ERICH3, ESPNP, ESRRB, ESRRG, ETNK2, EVI5L, EVX1, EVX2, EXOC6B, EXTL1, EYA2, EYA4, FABP7, FADS2, FAIM2, FAM106C,
FAM131B, FAM131C, FAM133A, FAM135B, FAM13C, FAM163B, FAM167A, FAM168A, FAM169A, FAM171A1, FAM171A2, FAM181A, FAM181B, FAM184A, FAM187A, FAM201B, FAM218A, FAM219A, FAM222A, FAM231B, FAM27B, FAM27D1, FAM27E3, FAM43B, FAM47C,
FAM78B, FAM81A, FAM86B1, FAM90A1, FAM90A11, FAM90A12, FAM90A20, FAM90A24, FAM90A25P, FAM90A2P, FAR2P2, FASN, FAT1, FAT3, FAT4, FAXC, FBLL1, FBLN2, FBN3, FBXL16, FBXL19, FBXL21P, FBXL7, FBXO10, FBXO2,
FDX1P2, FERD3L, FEZ1, FGD1, FGF1, FGF10, FGF14, FGF17, FGFR2, FGFR3, FHOD3, FIBIN, FIGN, FIGNL2, FJX1, FLG, FLNC, FLRT1, FLRT3, FMN2, FMNL2, FMOD, FNDC1, FNDC4, FNDC5,
FNDC9, FOLH1, FOXB1, FOXC1, FOXC2, FOXD1, FOXD3, FOXD4L4, FOXD4L6, FOXJ1, FOXN4, FOXO3B, FOXO6, FOXS1, FRAS1, FREM1, FREM3, FRMD3, FRMD5, FRMPD2, FRMPD2B, FRMPD3, FRMPD4, FRZB, FSCN1,
FSTL5, FUT9, FXYD1, FXYD6, FXYD7, FZD10, FZD9, GABBR1, GABRA2, GABRA3, GABRA5, GABRB1, GABRG1, GABRG2, GABRQ, GABRR1, GAD1, GAD2, GADD45G, GAL3ST1, GAL3ST3, GALNT13, GALNT15, GALNT17, GALNT18,
GALNT8, GALNT9, GALNTL6, GALP, GAP43, GAREM1, GAREM2, GARNL3, GAS1, GAS2, GAS2L2, GASK1A, GASK1B, GBX1, GBX2, GCK, GCM2, GCSHP3, GDAP1L1, GDF1, GDF10, GDI1, GDPD2, GFAP, GFPT2,
GFRA1, GFRA2, GFRA3, GGT7, GHRHR, GJA1, GJA4, GJB6, GJC2, GJC3, GLDC, GLI2, GLI3, GLIS2, GLRA1, GLRA2, GLRA4, GLRB, GMNC, GNAL, GNAO1, GNAT3, GNAZ, GNB3, GNG3,
GNRHR, GOLGA2P10, GOLGA2P3Y, GOLGA2P7, GOLGA2P8, GOLGA7B, GPC1, GPC2, GPC3, GPC4, GPC5, GPC6, GPM6B, GPR139, GPR149, GPR156, GPR158, GPR162, GPR17, GPR173, GPR179, GPR26, GPR27, GPR37, GPR45,
GPR61, GPR62, GPR75, GPR88, GPRASP1, GPRASP2, GPRC5B, GPRIN1, GPRIN2, GPSM1, GREB1, GREB1L, GRHL3, GRIA1, GRIA2, GRIA3, GRIA4, GRID1, GRID2, GRIK1, GRIK2, GRIK3, GRIK4, GRIK5, GRIN2A,
GRIN2B, GRIN2D, GRIN3A, GRIP1, GRIP2, GRM1, GRM2, GRM3, GRM5, GRM7, GRM8, GSDME, GSG1L, GSTM3P1, GSTM5, GSX2, GUCY1A2, GUSBP9, GXYLT1P3, GXYLT1P4, GXYLT1P5, GXYLT1P6, GYG2, H2AC21, H2AC9P,
H2BP1, H3C14, H3C15, H3P4, HAPLN2, HAPLN4, HBA1, HBA2, HBE1, HBG1, HBG2, HBM, HBZ, HCG22, HCN2, HCN3, HCN4, HCRTR2, HECW1, HEPH, HES4, HES5, HES6, HEY1, HEY2,
HEYL, HFM1, HGFAC, HHATL, HHIPL1, HID1, HINT3, HIP1R, HIPK2, HMCN1, HMGCLL1, HMX1, HMX2, HMX3, HNRNPDLP4, HOXA1, HOXA2, HOXA3, HOXA4, HOXA5, HOXA6, HOXA7, HOXA9, HOXB1, HOXB2,
HOXB3, HOXB4, HOXB5, HOXB6, HOXB7, HOXB8, HOXB9, HOXC10, HOXC12, HOXC4, HOXC5, HOXC6, HOXC8, HOXC9, HOXD1, HOXD10, HOXD3, HOXD4, HOXD8, HOXD9, HPCA, HPCAL4, HPSE2, HRH3, HRNR,
HS3ST2, HS3ST4, HS3ST5, HS6ST1, HS6ST2, HS6ST3, HSD3BP5, HSFX1, HSPA12A, HSPA12B, HSPA1B, HTR1A, HTR1B, HTR1E, HTR2C, HTR5A, HYDIN, HYDIN2, ID1, ID4, IER5L, IFT140, IGDCC4, IGF2, IGFBP5,
IGFBPL1, IGFN1, IGLON5, IGSF10, IGSF11, IGSF21, IGSF3, IGSF9B, IL17B, IL17D, IL17RD, IL1RAPL1, IL1RAPL2, ILDR2, IMPG1, INA, INHBB, INSM2, INSRR, INSYN2A, INSYN2B, INTS4P2, IQCJ, IQCJ-SCHIP1, IQSEC3,
IQSEC3P1, IRS4, IRX1, IRX3, IRX5, IRX6, ISL1, ISL2, ISLR, ISM1, ITGA7, ITGB4, ITIH2, JAG1, JAG2, JAKMIP1, JAKMIP3, JAM2, JAM3, JCAD, JPH3, JPH4, KALRN, KANK4, KAZN,
KBTBD11, KCNA1, KCNA2, KCNA4, KCNA5, KCNB2, KCNC1, KCNC3, KCND2, KCNE5, KCNF1, KCNH1, KCNH2, KCNH5, KCNH8, KCNIP1, KCNIP2, KCNIP3, KCNIP4, KCNJ10, KCNJ12, KCNJ9, KCNK10, KCNK12, KCNK2,
KCNK4, KCNK9, KCNMA1, KCNMB2, KCNMB4, KCNN1, KCNN2, KCNN3, KCNQ2, KCNQ3, KCNQ4, KCNS2, KCNT1, KCNT2, KCTD15, KCTD16, KCTD17, KCTD4, KCTD7, KCTD8, KDR, KERA, KHDRBS3, KIAA0319, KIAA0408,
KIAA1549, KIAA1549L, KIAA1755, KIF1A, KIF1B, KIF21B, KIF26A, KIF26B, KIF3C, KIF5A, KIF5C, KIF7, KIRREL1, KIRREL2, KLC2, KLF15, KLHDC8A, KLHDC9, KLHL1, KLHL13, KLHL14, KLHL25, KLHL29, KLHL32, KLHL4,
KLK6, KNDC1, KRT18P48, KRT19P2, KRT8P30, KRTAP21-1, KRTAP5-1, KRTAP5-2, L1CAM, LAMA1, LAMA2, LAMA5, LAMC3, LAMP5, LBX1, LETM1P2, LGI2, LGI3, LGI4, LGR4, LGR5, LHCGR, LHFPL1, LHFPL3, LHX1,
LHX3, LHX5, LHX9, LIFR, LIMCH1, LINGO1, LINGO2, LIPI, LIX1, LLGL1, LMAN1L, LMO3, LMTK1, LMTK3, LMX1B, LONRF2, LPA, LPAR1, LRATD1, LRCH2, LRFN2, LRFN4, LRFN5, LRIG1, LRIG3,
LRP1, LRP1B, LRP2, LRP3, LRP4, LRP5, LRRC10B, LRRC17, LRRC20, LRRC24, LRRC37A17P, LRRC3B, LRRC4, LRRC4B, LRRC4C, LRRC53, LRRC55, LRRC7, LRRC73, LRRC75B, LRRC9, LRRN1, LRRN3, LRRTM1, LRRTM2,
LRRTM3, LSAMP, LSM14B, LTO1P1, LUZP2, LY6H, LYNX1, LYPD1, LYPD6, LYVE1, MAB21L1, MAB21L2, MACROH2A2, MAGEA8, MAGEC2, MAGEC3, MAGED4, MAGED4B, MAGEE2, MAGEL2, MAGI3, MAN1A2P1, MANEAL, MAOB, MAP1A,
MAP1B, MAP1LC3A, MAP2, MAP3K19, MAP6, MAP6D1, MAP7D2, MAPK10, MAPK11, MAPK15, MAPK4, MAPK8IP1, MAPK8IP2, MAPRE3, MAPT, MARCHF11, MARCHF4, MARK1, MASP1, MAST1, MAST2, MATCAP1, MATN3, MATN4, MC4R,
MCF2, MCF2L, MDFI, MDGA1, MDGA2, MED28P7, MEGF10, MEGF11, MEGF6, MEGF8, MEI4, MEIS2, MEIS3, MEIS3P1, MEIS3P2, MEOX2, METRN, METTL24, MEX3A, MFAP1P1, MFAP3L, MGAT3, MGAT5B, MICU3, MID2,
MINAR1, MKRN3, MLC1, MMD2, MMP15, MMP16, MMP17, MMP24, MN1, MNX1, MOXD1, MPP2, MPP3, MPPED1, MPPED2, MPRIPP1, MPZ, MRAS, MRC2, MRGPRE, MRPL9P1, MSANTD3-TMEFF1, MSI1, MSTN, MSX2,
MT3, MTCL2, MTCL3, MTCYBP21, MTMR7, MTND3P25, MTND5P1, MTND6P21, MTNR1B, MTSS2, MTURN, MTUS1, MTUS2, MUPP, MVB12B, MXRA5, MXRA8, MYBPC1, MYCN, MYF6, MYH15, MYL1, MYLK2, MYO16, MYRF,
MYRIP, MYT1, NAALAD2, NACAD, NALCN, NALF1, NALF2, NAP1L2, NAP1L3, NAP1L5, NAV2, NBEA, NCAM1, NCAM2, NCAN, NCKAP5, NCS1, NDN, NDNF, NDP, NDRG4, NDST3, NDST4, NEBL, NECAB2,
NECTIN1, NEFH, NEFL, NEFM, NEK11, NELL1, NELL2, NEO1, NES, NETO1, NEURL1B, NEURL4, NEUROD4, NEUROG1, NEUROG2, NEUROG3, NEXMIF, NFASC, NFATC4, NGB, NGEF, NGFR, NHLH1, NHLH2, NHS,
NID2, NINL, NKAIN1, NKAIN2, NKAIN3, NKAIN4, NKD1, NKD2, NKX2-2, NKX3-2, NKX6-1, NKX6-2, NLGN1, NLGN2, NLGN3, NLGN4X, NLRP14, NMBR, NMNAT2, NMUR2, NNAT, NOL4, NOS1AP, NOTCH1, NOTCH3,
NOVA1, NOVA2, NPAS3, NPHP4, NPM2, NPPC, NPR2, NPTX1, NPTX2, NPTXR, NPY1R, NPY2R, NPY5R, NR2F1, NR2F2, NRARP, NRBF2P5, NRBP2, NRCAM, NRG1, NRG2, NRG3, NRN1, NRSN1, NRXN1,
NRXN2, NRXN3, NSG1, NSG2, NSMF, NTM, NTN1, NTN3, NTN5, NTRK1, NTRK2, NTRK3, NTSR2, NUAK1, NUDT10, NUDT11, NUS1P2, NUTM2D, NWD2, NXF2, NXF2B, NXF4, NXF5, NXPH1, NXPH2,
NXPH4, NYAP1, NYAP2, NYNRIN, OBSL1, OCA2, OGDHL, OGN, OLFM1, OLFM2, OLFM3, OLIG1, OLIG2, OLIG3, OMG, ONECUT1, ONECUT2, OPALIN, OPCML, OPRL1, OR13E1P, OR13J1, OR2C1, OR2H2, OR2L13,
OR5AH1P, OR5AK4P, OR7C1, OR7E125P, OR7E154P, OR7E157P, OR9A2, OTOF, OTOL1, OTOS, OTP, OTUD7A, P2RX3, P2RY12, PABPC1L2B, PABPC5, PACS2, PACSIN1, PAIP2B, PAK3, PAK5, PALD1, PALM, PALM2AKAP2, PALM3,
PAMR1, PAPPA2, PAQR4, PAQR6, PARD3, PARD3B, PAX1, PAX2, PAX3, PAX7, PAX8, PBX3, PC, PCBP4, PCDH1, PCDH10, PCDH12, PCDH15, PCDH17, PCDH18, PCDH19, PCDH20, PCDH7, PCDH8, PCDHA1,
PCDHA11, PCDHA12, PCDHA13, PCDHA2, PCDHA3, PCDHA6, PCDHA7, PCDHA8, PCDHAC1, PCDHAC2, PCDHB10, PCDHB12, PCDHB14, PCDHB15, PCDHB17P, PCDHB18P, PCDHB19P, PCDHB3, PCDHB4, PCDHB5, PCDHB6, PCDHB7, PCDHB8, PCDHGA11, PCDHGA12,
PCDHGA2, PCDHGA3, PCDHGA4, PCDHGA5, PCDHGA7, PCDHGA9, PCDHGB1, PCDHGB2, PCDHGB3, PCDHGB4, PCDHGB5, PCDHGB6, PCDHGB7, PCDHGC3, PCDHGC4, PCDHGC5, PCLO, PCP4, PCP4L1, PCSK1, PCSK1N, PDE10A, PDE1C, PDE3A, PDE8B,
PDGFB, PDGFRA, PDGFRB, PDIA2, PDXP, PDYN, PDZD4, PDZRN3, PDZRN4, PEG10, PEG3, PENK, PEX5, PEX5L, PGAM2, PGAP4, PHACTR2P1, PHACTR3, PHB1P4, PHF21B, PHF24, PHOX2A, PHOX2B, PHYHIP, PHYHIPL,
PI15, PIANP, PIEZO2, PIP4K2B, PIRT, PITPNM3, PKD1, PKD1P1, PKD1P5, PKDCC, PKIA, PKMP3, PKNOX2, PLAAT5, PLCH1, PLCH2, PLCL1, PLCXD3, PLEKHA6, PLEKHB1, PLEKHG1, PLEKHH1, PLP1, PLPP4, PLPP7,
PLPPR1, PLPPR3, PLPPR4, PLPPR5, PLSCR5, PLXNA1, PLXNA2, PLXNA4, PLXNB1, PLXNB3, PMP2, PNCK, PNMA2, PNMA3, PNMA5, PNMA6A, PNMA6B, PNMA8A, PNMA8B, PNOC, PODXL2, POU3F1, POU3F2, POU3F3, POU3F4,
POU4F1, POU4F2, POU4F3, PPARGC1A, PPEF1, PPFIA2, PPFIA3, PPFIA4, PPM1AP1, PPM1E, PPM1L, PPP1R17, PPP1R1A, PPP1R1B, PPP1R26, PPP1R3F, PPP1R8P1, PPP1R9A, PPP2R2B, PPP2R2C, PPP2R5B, PPP4R4, PRDM11, PRDM12, PRDM13,
PRDX2P3, PREX2, PRICKLE2, PRIMA1, PRKAR1B, PRKG1, PRL, PROKR1, PROX1, PRPH, PRR12, PRR18, PRR36, PRRT2, PRRT4, PRSS35, PRSS56, PRTFDC1, PRTG, PRUNE2, PRX, PSD, PSD2, PSRC1, PTCH1,
PTCH2, PTF1A, PTGER3, PTH1R, PTN, PTPN20, PTPN21, PTPN5, PTPRD, PTPRG, PTPRN, PTPRN2, PTPRO, PTPRR, PTPRS, PTPRT, PTPRU, PTPRZ1, PURG, PVALEF, PYGO1, QRFPR, QRICH2, R3HDM2P1, RAB11FIP3,
RAB28P5, RAB39B, RAB3A, RAB3C, RAB40AL, RAB6B, RAB9B, RAD51AP2, RADIL, RAI1, RALGDS, RALGPS1, RALYL, RAMP2, RANBP3L, RANP4, RAP1GAP, RAPGEF3, RAPGEF4, RAPGEF5, RAPGEFL1, RARB, RASD2, RASGEF1C, RASGRF1,
RASIP1, RASL10B, RASL12, RBFOX1, RBFOX2, RBMXL3, RCAN2, RCOR2, REEP1, REEP2, RELN, RET, RFLNA, RFPL1, RFX4, RGMA, RGMB, RGS11, RGS6, RGS7, RGS7BP, RGS8, RHBDL3, RHCG, RHOBTB2,
RHOU, RHPN1, RIIAD1, RIMBP2, RIMKLA, RIMS1, RIMS3, RIMS4, RIT2, RLBP1, RND2, RNF112, RNF144A, RNF175, RNF180, RNF182, RNF208, RNF224, RNY4P13, ROBO1, ROBO2, ROBO3, ROBO4, ROR2, RPE65,
RPL12P9, RPRM, RPSAP72, RSPO2, RSPO4, RTKN, RTL1, RTL5, RTL6, RTL9, RTN1, RTN4RL1, RTP5, RUNDC3A, RUNDC3B, RUNX1T1, RUSC2, RXFP3, RXRG, RYR1, RYR2, S100B, SACK1A, SALL1, SALL2,
SALL3, SAMD11, SAMD13, SAMD14, SARM1, SASH1, SBF1P1, SBK1, SCAMP5, SCAND3, SCARA3, SCD5, SCG2, SCN10A, SCN1A, SCN2A, SCN3A, SCN3B, SCN4B, SCN7A, SCN8A, SCRIB, SCRT1, SCRT2, SCUBE2,
SDC3, SDK1, SDK2, SEMA3B, SEMA3E, SEMA3F, SEMA3G, SEMA4G, SEMA5B, SEMA6A, SEMA6C, SEMA6D, SEMA7A, SEPHS1P1, SEPTIN3, SEPTIN4, SEPTIN5, SERP2, SERPINA5, SERPINI2, SERTAD4, SERTM2, SESTD1, SETBP1, SEZ6L,
SEZ6L2, SFRP2, SGCD, SGCZ, SGIP1, SGK2, SH2D7, SH3BP4, SH3GL2, SH3GL3, SH3PXD2B, SHANK1, SHANK3, SHC2, SHC3, SHD, SHF, SHISA3, SHISA4, SHISA6, SHISA7, SHISAL1, SHOX2, SHROOM2, SIAH3,
SIPA1L2, SKOR1, SKOR2, SLAIN1, SLC10A4, SLC12A5, SLC13A3, SLC16A14, SLC16A8, SLC16A9, SLC17A6, SLC17A8, SLC18A3, SLC1A1, SLC1A2, SLC1A3, SLC22A15, SLC22A17, SLC22A23, SLC22A3, SLC22A6, SLC24A3, SLC25A18, SLC25A27, SLC25A6P4,
SLC26A10P, SLC27A6, SLC30A10, SLC32A1, SLC35F1, SLC35F3, SLC35F4, SLC38A3, SLC39A12, SLC45A1, SLC45A2, SLC4A10, SLC4A3, SLC51B, SLC5A11, SLC5A7, SLC6A1, SLC6A11, SLC6A13, SLC6A15, SLC6A17, SLC6A5, SLC6A8, SLC6A9, SLC7A10,
SLC8A2, SLC8A3, SLC9C2, SLCO1C1, SLIT1, SLIT2, SLIT3, SLITRK1, SLITRK2, SLITRK3, SLITRK6, SMAD6, SMARCD3, SMIM10L2A, SMIM10L2B, SMIM13, SMIM17, SMIM18, SMIM45, SMO, SMOC1, SMOC2, SNAP25, SNAP91, SNCAIP,
SNCB, SNCG, SNN, SNPH, SNX18P4, SNX18P8, SNX18P9, SOBP, SORBS1, SORCS1, SORCS2, SORCS3, SOX1, SOX10, SOX11, SOX14, SOX17, SOX2, SOX21, SOX3, SOX5, SOX8, SP8, SP9, SPAG17,
SPAG6, SPARCL1, SPEF1, SPEG, SPHKAP, SPINK13, SPMIP6, SPNS2, SPOCK1, SPOCK2, SPOCK3, SPON1, SPP1, SPRN, SPRR2F, SPRY3, SPSB4, SPTAN1, SPTB, SPTBN2, SPTBN4, SRCIN1, SRGAP3, SRP68P3, SRRM3,
SRRM4, SSPOP, SST, SSTR1, ST18, ST6GALNAC3, ST6GALNAC5, ST8SIA2, ST8SIA3, STH, STK32A, STK32B, STMN2, STMN3, STMN4, STOML3, STON1, STON1-GTF2A1L, STOX2, STUM, STX1B, STXBP1, STXBP5L, SULF2, SULT4A1,
SUSD2, SUSD4, SV2A, SV2C, SYBU, SYN1, SYN2, SYN3, SYNDIG1, SYNDIG1L, SYNGAP1, SYNGR3, SYNM, SYNPR, SYP, SYS1-DBNDD2, SYT1, SYT10, SYT11, SYT13, SYT16, SYT2, SYT3, SYT4, SYT6,
SYT9, SYTL5, TAC1, TAC3, TACR1, TACR3, TAFA1, TAFA4, TAFA5, TAGLN3, TAS2R15P, TAS2R19, TAS2R3, TBC1D16, TBC1D9, TBKBP1, TBX18, TCAF1P1, TCEAL2, TCEAL5, TCEAL6, TCEAL7, TCF15, TCP10L, TCP11X1,
TCP11X2, TDH, TDRP, TECTA, TECTB, TEK, TEKT1, TENM1, TENM2, TENM3, TENM4, TEX101, TEX14BP, TEX26, TF, TFAMP1, TFAP2A, TFAP2B, TGFB2, TGFB3, TH, THBS2, THBS4, THRA, THSD1,
THSD7A, THSD7B, TIGD4, TIMP3, TKTL1, TLCD3B, TLL1, TLN2, TLX2, TLX3, TMCC2, TMEFF1, TMEFF2, TMEM100, TMEM121, TMEM121B, TMEM132A, TMEM132B, TMEM132C, TMEM132D, TMEM132E, TMEM151A, TMEM151B, TMEM163, TMEM178A,
TMEM178B, TMEM179, TMEM196, TMEM198, TMEM200C, TMEM215, TMEM229A, TMEM235, TMEM240, TMEM255A, TMEM278, TMEM35A, TMEM47, TMEM59L, TMEM63C, TMEM74, TMEM74B, TMEM8B, TMIE, TMOD2, TMPRSS5, TMTC2, TMTC4, TNFRSF19, TNIK,
TNN, TNR, TNXB, TOM1L2, TP53INP2, TPPP, TPPP3, TRABD2B, TRAM1L1, TRAPPC13P1, TRBV26OR9-2, TREM2, TRH, TRHR, TRIL, TRIM2, TRIM26BP, TRIM36, TRIM67, TRIM9, TRMT112P3, TRO, TRPC1, TRPC3, TRPC4,
TRPC5, TRPC7, TRPM3, TRPV5, TSHR, TSHZ1, TSHZ2, TSHZ3, TSNAXIP1, TSPAN11, TSPAN18, TSPAN7, TSPAN9, TSPOAP1, TSPYL4, TSPYL6, TTBK1, TTC23L, TTC29, TTC3P1, TTC9B, TTLL11, TTLL9, TTYH1, TTYH2,
TUB, TUBB2A, TUBB2B, TUBB3, TUBB4A, UBE2QL1, UBTFL5, UBXN10, UCHL1, UNC13A, UNC13B, UNC5A, UNC5B, UNC5C, UNC5D, UNC79, UNCX, USP17L1, USP17L11, USP17L2, USP17L6P, USP17L7, USP32P3, USP35, VANGL2,
VASH1, VAT1L, VAV2, VCAM1, VDAC2P4, VGF, VN1R107P, VN1R108P, VN1R110P, VN2R19P, VPS37D, VSTM2A, VSTM2B, VSTM2L, VSTM5, VSX2, VWA1, VWA3A, VWA5B2, VWC2, VWC2L, VWF, WASF1, WASF3, WDR38,
WDR49, WDR86, WFIKKN2, WHRN, WIF1, WLS, WNK2, WNT1, WNT3A, WNT4, WNT6, WNT7A, WNT7B, WSCD1, WSCD2, XKR7, YAP1, ZBBX, ZBED8, ZBTB12, ZBTB47, ZBTB7C, ZCCHC12, ZCCHC18, ZCCHC24,
ZDHHC11, ZDHHC11B, ZDHHC22, ZFHX2, ZFHX4, ZFP28, ZFYVE9, ZIC1, ZIC2, ZIC3, ZIC4, ZIC5, ZIM2, ZKSCAN2, ZMAT4, ZNF214, ZNF229, ZNF285CP, ZNF300P1, ZNF354C, ZNF423, ZNF436, ZNF454, ZNF488, ZNF503,
ZNF521, ZNF536, ZNF608, ZNF618, ZNF648, ZNF663P, ZNF704, ZNF705A, ZNF804B, ZNF840P, ZNF853, ZNRF2P2, ZSCAN1, ZSCAN23, ZSWIM5

Gene list: SPINAL CORD
